# Chorea familial benign

Organism: Homo sapiens
Source: Enrichr library Rare Diseases GeneRIF ARCHS4 Predictions
Set type: genes associated with a disease
Resource: https://www.ncbi.nlm.nih.gov/gene/about-generif

Genes (200):
ADAM11, SLC8A2, ENO2, SLC22A17, ADGRB2, PPP2R2C, KNDC1, CA11, CPLX1, CADM3, NFASC, KCNT1, CASKIN1, CHD5, DLGAP1, ARHGEF4, SNAP91, GRIN1, KCNS1, ATP2B2, CNTNAP1, MAPRE3, BRSK1, SRCIN1, APBB1,
PAQR6, GNAO1, SLC6A7, CAMK2A, PSD3, YWHAH, HCN2, MTURN, RP5-1187M17.10, KIAA0513, ATP2B3, DIRAS2, STXBP1, KCNC1, B3GAT1, NPTXR, KCNH3, SEPTIN4, SEPTIN5, NDRG4, UNC5A, LMTK3, TUBB4A, PPFIA4, FBXL16,
RBFOX1, SYN1, SLC17A7, GABRD, ANK2, NCS1, PACSIN1, SYT11, B4GAT1, PKD1, DOCK3, PRKCZ, CPLX2, ADORA1, CALM3, TOM1L2, IDS, DNM1, THRA, RBFOX3, KLC2, NCDN, CALM1, AK5, SULT4A1,
PHF24, MAPT, KCNA1, GAS7, PHYHIP, KCNC2, GABBR1, TSPAN7, CLIP3, CCK, APLP1, SCAMP5, SLC6A1, RAPGEF4, SYT1, SLC6A17, UNC13A, NGEF, KCNJ4, STX1B, MAPK8IP1, VAMP2, SYNPR, NRXN2, NRGN,
PNMA8B, CEND1, ABCA2, NAPB, DNAJC6, RASGRF1, SNPH, ADCY1, GABRA1, PSD, PCDHGC5, CAMK2N1, PTPN5, AGAP1, OLFM1, KIF5A, RUNDC3A, IQSEC3, RAB6B, ZNF365, NYAP1, RAP1GAP, CORO2B, GPRC5B, EPB41L1,
KIF1A, TMEM59L, GRIN2A, LGI3, ADGRL1, KCNA2, CABP1, SEPTIN3, TMOD2, PITPNM3, PIANP, SV2B, SV2A, PDZD4, LYNX1, SPTAN1, CHN1, FAM163B, VSNL1, KCNJ9, RAB3A, MGAT5B, KCNQ2, DIRAS1, HPCA,
SLC25A23, MAP1A, TPPP, NMNAT2, CLSTN3, MAST1, ARHGEF25, ASPNAT, SLC1A2, SNAP25, JPH3, RIMS3, PEX5L, CDK5R2, GALNT17, RTN3, BSN, AGAP2, SLC12A5, TMEM130, RPH3A, PREPL, CHRM1, GDI1, DLG2,
SCN2A, MAPK8IP2, SNCB, MAP2, KIF3C, NDRG2, SYN2, DLG4, CAMK2B, SYP, CELF3, PRKAR1B, SCN2B, ARNT2, PLEKHB1, ATP1A3, TEF, DLGAP3, FAM131B, FAIM2, SYNGR1, TMEM151B, HPCAL4, JPH4, SPTBN4
